# Neural Stem Cell Undefined Human

Organism: Homo sapiens
Source: Enrichr library CellMarker 2024
Set type: marker genes of a cell type
Resource: http://bio-bigdata.hrbmu.edu.cn/CellMarker/

Genes (40):
- ASCL1 (achaete-scute family bHLH transcription factor 1)
- BMI1 (BMI1 proto-oncogene, polycomb ring finger)
- CD200 (CD200 molecule)
- CD24 (CD24 molecule)
- CDCP1 (CUB domain containing protein 1)
- CXCR4 (C-X-C motif chemokine receptor 4)
- FABP7 (fatty acid binding protein 7)
- FGFR2 (fibroblast growth factor receptor 2)
- FGFR4 (fibroblast growth factor receptor 4)
- FOXD3 (forkhead box D3)
- FUT4 (fucosyltransferase 4)
- GABPA (GA binding protein transcription factor subunit alpha)
- GATA2 (GATA binding protein 2)
- GFAP (glial fibrillary acidic protein)
- HOXB1 (homeobox B1)
- ID2 (inhibitor of DNA binding 2)
- ITGA6 (integrin subunit alpha 6)
- LRTM1 (leucine rich repeat transmembrane protein 1)
- MSX1 (msh homeobox 1)
- NOTCH1 (notch receptor 1)
- NOTCH2 (notch receptor 2)
- NR2F1 (nuclear receptor subfamily 2 group F member 1)
- NR6A1 (nuclear receptor subfamily 6 group A member 1)
- OTX2 (orthodenticle homeobox 2)
- PAX3 (paired box 3)
- PAX6 (paired box 6)
- PMP2 (peripheral myelin protein 2)
- PROM1 (prominin 1)
- ROR2 (ROR family WNT receptor 2)
- RUNX1 (RUNX family transcription factor 1)
- RXRA (retinoid X receptor alpha)
- SLAIN1 (SLAIN family member 1)
- SLC2A1 (solute carrier family 2 member 1)
- SMARCA4 (SWI/SNF related BAF chromatin remodeling complex subunit ATPase 4)
- SOX1 (SRY-box transcription factor 1)
- SOX11 (SRY-box transcription factor 11)
- SOX2 (SRY-box transcription factor 2)
- SOX21 (SRY-box transcription factor 21)
- SOX9 (SRY-box transcription factor 9)
- ZIC1 (Zic family zinc finger 1)
